Organism: Homo sapiens
Source: Probes & Drugs

Targets (33):
- ALDH1A1 (aldehyde dehydrogenase 1 family member A1): biochemical pActivity 5.0
- ALOX15 (arachidonate 15-lipoxygenase): biochemical pActivity 6.9
- AMPC: biochemical pActivity 5.3
- ATG4B (autophagy related 4B cysteine peptidase): biochemical pActivity 4.82
- BLM (BLM RecQ like helicase): biochemical pActivity 4.4
- CYP19A1 (cytochrome P450 family 19 subfamily A member 1): biochemical pActivity 4.36
- CYP3A4 (cytochrome P450 family 3 subfamily A member 4): biochemical pActivity 4.8
- ELOVL2 (ELOVL fatty acid elongase 2): substrate
- ELOVL5 (ELOVL fatty acid elongase 5): substrate
- F3 (coagulation factor III, tissue factor): biochemical pActivity 4.52
- F7 (coagulation factor VII): biochemical pActivity 4.52
- FFAR1 (free fatty acid receptor 1): agonist; biochemical pActivity 5.15; cellular pActivity 5.5
- FFAR4 (free fatty acid receptor 4): agonist; biochemical pActivity 5.5; cellular pActivity 5.54
- FFP: biochemical pActivity 4.18
- HPGD (15-hydroxyprostaglandin dehydrogenase): biochemical pActivity 4.55
- HSD17B10 (hydroxysteroid 17-beta dehydrogenase 10): biochemical pActivity 4.9
- KDM4E (lysine demethylase 4E): biochemical pActivity 4.7
- KMT2A (lysine methyltransferase 2A): biochemical pActivity 4.4
- L3MBTL1 (L3MBTL histone methyl-lysine binding protein 1): biochemical pActivity 4.5
- LMNA (lamin A/C): biochemical pActivity 4.65
- MAPT (microtubule associated protein tau): biochemical pActivity 4.53
- MEN1 (menin 1): biochemical pActivity 4.4
- NR1H4 (nuclear receptor subfamily 1 group H member 4): agonist
- NR1I2 (nuclear receptor subfamily 1 group I member 2): biochemical pActivity 5.09; cellular pActivity 8.7
- PPARA (peroxisome proliferator activated receptor alpha): biochemical pActivity 5.92
- PPARD (peroxisome proliferator activated receptor delta): biochemical pActivity 4.8
- PPARG (peroxisome proliferator activated receptor gamma): biochemical pActivity 5.46
- PTGS1 (prostaglandin-endoperoxide synthase 1): biochemical pActivity 5.4
- PTGS2 (prostaglandin-endoperoxide synthase 2): inhibitor; biochemical pActivity 4.62
- RECQL (RecQ like helicase): biochemical pActivity 5.08
- TDP1 (tyrosyl-DNA phosphodiesterase 1): biochemical pActivity 5.3
- TGR: biochemical pActivity 4.45
- TRPV1 (transient receptor potential cation channel subfamily V member 1): inhibitor

Compound: Alpha-Linolenic Acid
